GO term: bacterial-type flagellum basal body, distal rod, L ring
Species: Pseudomonas aeruginosa PAO1
Database: Gene Ontology annotations
Description: One of the rings of the bacterial-type flagellar basal body; anchors the basal body to the outer membrane.
Identifier: GO:0009427
Synonyms: flagellar basal body, distal rod, L ring; flagellin-based flagellum basal body, distal rod, L ring
Parent terms: is a cellular anatomical structure; part of bacterial-type flagellum basal body, distal rod
Aspect: cellular component
Evidence codes: IEA electronic annotation

Genes annotated directly (1):
- flgH (flagellar basal body L-ring protein): located in, IEA
